oxidoreductase activity, acting on the ch-nh2 group of donors, oxygen as acceptor
Homo sapiens, Harmonizome dataset GO Molecular Function Annotations

Catalysis of an oxidation-reduction (redox) reaction in which a CH-NH2 group acts as a hydrogen or electron donor and reduces an oxygen molecule. (Gene Ontology, GO_0016641)

Link: http://amigo.geneontology.org/amigo/term/GO:0016641
Set type: molecular function
Association: gene-molecular function associations from curated gene annotations
Measurement: association by literature curation

Genes (15):
AOC2 IL4I1 AOC3 LOXL3 LOXL4 LOXL1 LOXL2 PNPO DDO AOC1 LOX VCAM1 MAOB DAO MAOA
